Organism: Arabidopsis thaliana
Source: Gene Ontology annotations
Aspect: molecular function
Evidence codes: IBA biological aspect of ancestor; IDA direct assay; IEA electronic annotation

Genes annotated directly (1):
- AMI1 (amidase 1): enables, IDA PMID:12620340; IBA; IEA

GO term: indoleacetamide hydrolase activity
Catalysis of the reaction: iH2O + indole-3-acetamide = (indol-3-yl)acetate + NH4+. Indole-3-acetamide is known as IAM and indole-3-acetate as IAA.
Identifier: GO:0043864
Synonyms: IAH; indole acetamide hydrolase activity; indole-3-acetamide hydrolase activity
Parent terms: is a amidase activity
